Organism: Homo sapiens
Source: Enrichr library lncHUB lncRNA Co-Expression
Set type: genes whose expression correlates most with the named gene across public RNA-seq samples
Resource: https://amp.pharm.mssm.edu/lnchub/

Genes (100):
- NLRC3 (NLR family CARD domain containing 3)
- CCDC200 (coiled-coil domain containing 200)
- CNTRL (centriolin)
- RAB37 (RAB37, member RAS oncogene family)
- MACROH2A1 (macroH2A.1 histone)
- OR2T8 (olfactory receptor family 2 subfamily T member 8)
- GAPT (GRB2 binding adaptor protein, transmembrane)
- ITGAL (integrin subunit alpha L)
- TXK (TXK tyrosine kinase)
- PRKCQ (protein kinase C theta)
- ADGRE2 (adhesion G protein-coupled receptor E2)
- PTPRC (protein tyrosine phosphatase receptor type C)
- FAM117A (family with sequence similarity 117 member A)
- CERKL (CERK like autophagy regulator)
- FLI1 (Fli-1 proto-oncogene, ETS transcription factor)
- CD69 (CD69 molecule)
- OGT (O-linked N-acetylglucosamine (GlcNAc) transferase)
- C16orf54 (chromosome 16 open reading frame 54)
- RGL4 (ral guanine nucleotide dissociation stimulator like 4)
- GPR174 (G protein-coupled receptor 174)
- ATG16L2 (autophagy related 16 like 2)
- SPN (sialophorin)
- NPIPB8 (nuclear pore complex interacting protein family member B8)
- CSF3R (colony stimulating factor 3 receptor)
- NKTR (natural killer cell triggering receptor)
- CD84 (CD84 molecule)
- TRAT1 (T cell receptor associated transmembrane adaptor 1)
- LCP2 (lymphocyte cytosolic protein 2)
- TESPA1 (thymocyte expressed, positive selection associated 1)
- TRIM58 (tripartite motif containing 58)
- RAC2 (Rac family small GTPase 2)
- CELF2 (CUGBP Elav-like family member 2)
- TSSK4 (testis specific serine kinase 4)
- MDM4 (MDM4 regulator of p53)
- C11orf21 (chromosome 11 open reading frame 21)
- PRAM1 (PML-RARA regulated adaptor molecule 1)
- HEMGN (hemogen)
- PNISR (PNN interacting serine and arginine rich protein)
- TEX52 (testis expressed 52)
- GAB3 (GRB2 associated binding protein 3)
- TTC24 (tetratricopeptide repeat domain 24)
- RGS18 (regulator of G protein signaling 18)
- RASAL3 (RAS protein activator like 3)
- SATB1 (SATB homeobox 1)
- FAM78A (family with sequence similarity 78 member A)
- DNAH1 (dynein axonemal heavy chain 1)
- CBFA2T3 (CBFA2/RUNX1 partner transcriptional co-repressor 3)
- CARD8 (caspase recruitment domain family member 8)
- DOCK2 (dedicator of cytokinesis 2)
- NCKAP1L (NCK associated protein 1 like)
- TEC (tec protein tyrosine kinase)
- DNHD1 (dynein heavy chain domain 1)
- PLCB2 (phospholipase C beta 2)
- FMNL1 (formin like 1)
- GFI1B (growth factor independent 1B transcriptional repressor)
- P2RY8 (P2Y receptor family member 8)
- NPIPB9 (nuclear pore complex interacting protein family member B9)
- PTPN7 (protein tyrosine phosphatase non-receptor type 7)
- SEPTIN6 (septin 6)
- NPIPB5 (nuclear pore complex interacting protein family member B5)
- RASGRP2 (RAS guanyl releasing protein 2)
- RCSD1 (RCSD domain containing 1)
- ACAP1 (ArfGAP with coiled-coil, ankyrin repeat and PH domains 1)
- ZMYM6 (zinc finger MYM-type containing 6)
- ARHGAP9 (Rho GTPase activating protein 9)
- ITGA4 (integrin subunit alpha 4)
- DOCK8 (dedicator of cytokinesis 8)
- TBC1D10C (TBC1 domain family member 10C)
- HSF5 (heat shock transcription factor 5)
- TSPAN32 (tetraspanin 32)
- TMC8 (transmembrane channel like 8)
- PRKCB (protein kinase C beta)
- PARP15 (poly(ADP-ribose) polymerase family member 15)
- TRAF3IP3 (TRAF3 interacting protein 3)
- IKZF1 (IKAROS family zinc finger 1)
- S100Z (S100 calcium binding protein Z)
- RHD (Rh blood group D antigen)
- BIN2 (bridging integrator 2)
- ARRDC5 (arrestin domain containing 5)
- JAK3 (Janus kinase 3)
- GRIFIN (galectin-related inter-fiber protein)
- NFE2 (nuclear factor, erythroid 2)
- SEC31B (SEC31 homolog B, COPII component)
- TUT4 (terminal uridylyl transferase 4)
- HNRNPH1 (heterogeneous nuclear ribonucleoprotein H1)
- KMT2A (lysine methyltransferase 2A)
- MPHOSPH9 (M-phase phosphoprotein 9)
- HSH2D (hematopoietic SH2 domain containing)
- CARMIL2 (capping protein regulator and myosin 1 linker 2)
- VAV1 (vav guanine nucleotide exchange factor 1)
- TMEM71 (transmembrane protein 71)
- PATL2 (PAT1 homolog 2)
- S100PBP (S100P binding protein)
- AKNA (AT-hook transcription factor)
- PARVG (parvin gamma)
- INPP5D (inositol polyphosphate-5-phosphatase D)
- LINGO3 (leucine rich repeat and Ig domain containing 3)
- ZNF169 (zinc finger protein 169)
- SLFN14 (schlafen family member 14)
- PDE7A (phosphodiesterase 7A)

Gene set: LINC02648
